AVDR
Caenorhabditis elegans, WormBase anatomy annotations

Ventral cord interneuron, synapses onto VA, DA, AS motorneurons; formerly called delta.

Identifier: WBbt:0003865
Parent terms: is a lateral ganglion right neuron; is a head neuron; is a AVD; is a embryonic cell

Genes expressed here (47):
- ace-2 (Carboxylic ester hydrolase): WBPaper00049020
- acr-5 (Acetylcholine receptor subunit alpha-type acr-5): WBPaper00060815
- add-1 (Adducin-related protein 1;Class II aldolase/adducin N-terminal domain-containing protein): WBPaper00040733
- ast-1 (Transcription factor ast-1): WBPaper00027206
- cam-1 (Tyrosine-protein kinase receptor cam-1): WBPaper00003851
- cank-26 (Cilia- and flagella-associated protein 157): WBPaper00024994 | enriched, WBPaper00061340
- ceh-30 (Homeobox protein ceh-30): WBPaper00060123 | enriched, WBPaper00061340
- cfi-1 (AT-rich interactive domain-containing protein cfi-1): WBPaper00005226 | enriched, WBPaper00061340
- cho-1 (High-affinity choline transporter 1): WBPaper00049020
- deg-1 (Degenerin deg-1): WBPaper00002711
- egl-3 (Neuroendocrine convertase 2): WBPaper00004977 | enriched, WBPaper00061340
- exc-7 (RRM domain-containing protein): WBPaper00058767
- frpr-1 (putative G-protein coupled receptor frpr-1): WBPaper00062108
- frpr-16 (G-protein coupled receptors family 1 profile domain-containing protein): WBPaper00061871
- glc-3 (Ig-like domain-containing protein): WBPaper00060815
- glr-1 (Glutamate receptor 1): WBPaper00004567; WBPaper00002308; WBPaper00060815 | enriched, WBPaper00061340
- glr-2 (Glutamate receptor 2): WBPaper00004567; WBPaper00024385; WBPaper00060815 | enriched, WBPaper00061340
- glr-4 (GLutamate Receptor family (AMPA)): WBPaper00060815
- glr-5 (GLutamate Receptor family (AMPA)): WBPaper00004567
- grk-2 (G protein-coupled receptor kinase 2): WBPaper00053144
- grld-1 (RRM domain-containing protein): WBPaper00037743
- gur-3 (Gustatory receptor family protein 3): WBPaper00046411
- inx-6 (Innexin-6): WBPaper00034741
- kel-8 (BACK domain-containing protein;BTB domain-containing protein;Kelch-like protein 8): WBPaper00027017
- lgc-35 (Gamma-aminobutyric acid receptor subunit beta): WBPaper00046442
- lin-11 (Protein lin-11): WBPaper00060123 | enriched, WBPaper00061340
- lin-41 (Protein lin-41): WBPaper00061922
- magi-1 (Guanylate kinase;Membrane-associated guanylate kinase, WW and PDZ domain-containing protein 2;PDZ domain-containing protein): WBPaper00032939; WBPaper00034656
- nmr-1 (LITAF domain-containing protein): WBPaper00004567; WBPaper00004836; WBPaper00060815
- nmr-2 (Ionotropic glutamate receptor C-terminal domain-containing protein;PBPe domain-containing protein): WBPaper00004567 | enriched, WBPaper00061340
- pdf-2 (Pigment dispersing factor homolog pdf-2): WBPaper00035124
- pdfr-1 (Calcitonin receptor-like protein 1): WBPaper00041718
- rab-6.1 (Ras-related protein rab-6.1): WBPaper00049258
- rig-1 (neuRonal IGCAM): WBPaper00033047
- rig-5 (Ig-like domain-containing protein): WBPaper00033047 | enriched, WBPaper00061340
- sax-3 (Protein sax-3): WBPaper00002997; WBPaper00060815
- srg-32 (Serpentine receptor class gamma): WBPaper00053510; WBPaper00060815
- tab-1 (Homeobox domain-containing protein): WBPaper00060123 | enriched, WBPaper00061340
- tol-1 (TIR domain-containing protein): WBPaper00004692
- unc-103 (Cyclic nucleotide-binding domain-containing protein;Potassium voltage-gated channel unc-103): WBPaper00005799; WBPaper00027020
- unc-17 (Vesicular acetylcholine transporter unc-17): WBPaper00049020 | enriched, WBPaper00061340
- unc-3 (Transcription factor unc-3): WBPaper00049020 | enriched, WBPaper00061340
- unc-42 (Homeobox protein unc-42): WBPaper00003555; WBPaper00049020; WBPaper00060123; 1 more | enriched, WBPaper00061340
- unc-7 (Innexin;Innexin unc-7): WBPaper00034741
- unc-8 (Degenerin unc-8): WBPaper00002646
- unc-9 (Innexin;Innexin unc-9): WBPaper00034741
- zag-1 (Zinc finger E-box-binding homeobox protein zag-1): WBPaper00055360; WBPaper00060123

Genes expressed here: WBPaper00060123 (15):
ceh-100, ceh-18, ceh-21, ceh-38, ceh-39, ceh-41, ceh-44, ceh-48, ceh-58, ceh-74, ceh-82, ceh-88, ceh-89, nsy-7, vab-3

Genes expressed here: enriched, WBPaper00061340 (287):
frpr-3 lin-31 cdd-2 ceh-31 acy-1 F45E1.1 ric-3 F15G9.1 C52A10.3 str-39 far-1 R10F2.4 flp-2 htip-2 unc-76 Y48C3A.5 mct-4 F20G2.5 rgs-10 cdka-1 npr-23 F57B7.2 M04C7.3 flp-6 snn-1
gfrl-1 Y32H12A.6 eri-6 ric-19 F40G12.2 F54B3.4 unc-53 F07A5.4 ZK1010.10 pod-1 Y52B11A.20 F13H10.5 flp-9 cpx-1 Y110A2AL.4 ubh-2 F54E4.3 T04F8.9 cah-4 hot-9 nssp-81 rnp-9 T19D12.6 nrx-1 K08E7.6
Y57A10C.9 T02E1.8 cpd-2 sbt-1 R04B3.2 R05D7.3 C31H5.5 nssp-64 deg-3 T22B2.1 cyb-2.1 R05G6.10 dhs-11 flp-5 glb-32 gpr-158 F35H12.6 pag-3 C54C6.7 F56F10.2 glb-29 F32B5.2 sol-1 C02B10.3 vhp-1
F42A9.9 H01G02.3 ric-4 F38G1.3 nssp-41 sto-4 Y71F9B.13 atic-1 rabi-1 flp-22 ntr-2 dos-2 rbf-1 ZC487.1 Y54G11A.14 T06F4.1 W04A8.4 marc-4 mnr-1 M03F8.6 W05H12.1 cmd-1 his-37 lido-15 T10C6.15
K02E10.5 K08C9.5 tbx-2 flp-14 pbo-4 cha-1 ZK470.1 F40A3.4 tsp-14 F09G8.5 eva-1 F13E9.11 inx-19 flp-20 Y73F8A.5 mdl-1 abts-3 nssp-37 npr-3 gpc-2 frpr-13 K10C9.1 his-35 fbxb-90 fozi-1
tba-1 Y59C2A.1 cutl-26 unc-1 kvs-3 casy-1 rgef-1 tag-180 cnt-1 fbxa-156 ccdc-149 nlp-50 F43C9.2 pdf-1 snf-1 pqn-18 F46G10.2 mbl-1 lgc-57 jun-1 rpy-1 C26D10.6 gopc-1 C09F5.3 ubh-1
rpm-1 C29H12.6 ctbp-1 ncam-1 gar-2 acr-24 lgc-51 H11E01.3 lad-2 C17B7.9 ben-1 jnk-1 W02C12.2 agr-1 unc-30 F32A7.8 F10E7.9 bath-31 Y43B11AL.1 K10C2.2 R07B1.11 pho-8 ser-6 nssp-30 F26G1.1
egl-21 F22D3.4 H04M03.3 E02A10.3 hlh-12 unc-10 ZK131.11 H10D18.1 nssp-82 dsh-1 Y47A7.2 unc-24 F46B6.2 twk-3 T28D6.4 cutl-19 fbxa-118 T14G11.1 frm-3 lon-2 Y53F4B.43 tbc-16 ncs-2 R11A5.3 calf-1
AH9.6 nlp-21 ins-17 ncx-7 abu-10 col-35 lron-3 W07A12.8 npr-26 B0207.10 C14B1.3 C08G9.1 lron-13 jip-1 trk-1 fbxa-89 sad-1 nhr-6 T10C6.7 twk-40 C04B4.4 K05C4.8 pghm-1 glb-24 row-1
F28E10.1 Y102A5C.2 nssp-1 W05E10.5 neto-1 K08D8.5 pgal-1 abts-1 chdp-1 trpa-2 egl-2 rgs-6 lgc-56 fmi-1 ugt-59 msa-1 ZK742.6 gnrr-5 idpp-3 D1046.16 mec-12 C55B7.11 M03C11.1 snt-4 Y38H6C.8
unc-86 magu-3 rga-6 max-1 lin-2 acc-4 C01G5.25 ZK742.4 nssp-23 piit-1 unc-13 epg-5 acr-12 nlf-1 gcy-19 nlp-82 stg-2 C14B4.2 mfsd-8.3 F20D6.8 nssp-60 F36H1.11 his-62 sol-2 mrp-6
unc-38 Y55B1BR.6 dgtr-1 H41C03.2 F23C8.13 his-41 hot-4 T07F10.5 K07C11.7 nssp-73 Y113G7B.11 ivd-1
